Organism: Homo sapiens
Source: Harmonizome dataset Pathway Commons Protein-Protein Interactions
Set type: interacting protein
Association: protein-protein associations from low-throughput or high-throughput protein-protein interaction data
Measurement: association by data aggregation

Genes (64):
ABCF1 ACAP3 ACTG1 ACTN2 AKT1S1 ALDH2 APH1A APH1B APP ARFIP2 CCNA2 CCNB1 CCNB2 CDK1 CDK2 CENPO CENPP CEP126 CERT1 CRELD1 DDX24 E2F1 ENOX1 ESPL1 ESR1
FUNDC2 GIT1 HIP1 HNF4A HPF1 ITGB3 ITGB5 KDM1A MAPK6 MAPK8 MAX MRPS31 MTA1 MYC NCSTN NFKB1 OFD1 OS9 PAK1 PDHA1 POLA2 PSEN2 PSENEN PSME1 RECQL5
RELA RIF1 RPL6 RXRA RXRG STAG2 SVIL TAF1 THRA TRAF6 UBC UPF3B USP33 WFS1

Gene list: ITGB3BP
integrin beta 3 binding protein (beta3-endonexin). This gene encodes a transcriptional coregulator that binds to and enhances the activity of members of the nuclear receptor families, thyroid hormone receptors and retinoid X receptors. This protein also acts as a corepressor of NF-kappaB-dependent signaling. This protein induces apoptosis in breast cancer cells through a caspase 2-mediated signaling pathway. This protein is also a component of the centromere-specific histone H3 variant nucleosome associated complex (CENP-NAC) and may be involved in mitotic progression by recruiting the histone H3 variant CENP-A to the centromere. Alternate splicing results in multiple transcript variants. [provided by RefSeq, Sep 2011] (NCBI Entrez Gene Database, 23421)
Link: http://www.ncbi.nlm.nih.gov/gene/23421
